Organism: Gallus gallus
Source: Gene Ontology annotations
Aspect: molecular function
Evidence codes: IBA biological aspect of ancestor; IEA electronic annotation

Genes annotated directly (2):
- USP25 (ubiquitin specific peptidase 25): enables, IBA; IEA
- USPL1 (ubiquitin specific peptidase like 1): enables, IEA; IBA

Genes annotated directly: enables, IEA (5):
- HABP4 (hyaluronan binding protein 4)
- HERC2 (HECT and RLD domain containing E3 ubiquitin protein ligase 2)
- SERBP1 (SERPINE1 mRNA binding protein 1)
- TDG (thymine DNA glycosylase)
- UBA2 (ubiquitin like modifier activating enzyme 2)

Further genes annotated to more specific terms (2):
SIMC1, SOBP

GO term: SUMO binding
Binding to the small ubiquitin-like protein SUMO.
Identifier: GO:0032183
Parent terms: is a ubiquitin-like protein binding
Child terms with annotated genes: SUMO polymer binding (2)
